PMC9883437-41467 2023 36150 MOESM4 ESM.xlsx-Chromatin Regulators-AIRE AIRE
Homo sapiens, Enrichr library Rummagene transcription factors

Study: PMC9883437
Set type: gene sets mined from supplementary tables of open-access papers
Resource: https://rummagene.com/

Genes (269):
PRDM7 SMC2 SETD1B MECP2 SAP30 RBBP5 WDR48 TRIM28 ING2 KDM2B UHRF2 MBD4 EHMT1 ING4 HIRA CHD9 HDAC3 SETD1A JADE2 KDM1A BPTF DNAAF10 INO80 METTL13 EP300
RAD54L BAZ2B ARID3A SMYD2 MTA3 KMT2B SETMAR BRD1 PRDM11 EP400 SMYD3 KDM5C CBX2 PHIP CECR2 PRMT5 PRDM6 DDB2 EZH2 TET3 KMT2A PHF12 KDM4D CXXC1 CHD7
ATAD2 DPF1 KDM6B JMJD4 UHRF1 BRWD3 KDM4A ARID4A INTS12 PHF2 BRPF1 JARID2 HDAC10 DNMT3B HUWE1 HDAC7 CBX3 BRD2 KDM4F CDYL2 BRD9 SP100 KDM4C EPC1 ARID3C
SMC1A CHD5 SMARCAL1 JMJD6 ING3 BRDT HDAC6 DIDO1 SKIC8 JADE3 SRCAP NSD1 KMT2E SIRT4 BAZ2A BRD8 PHF19 CHD4 TET1 KDM5B CBX8 ELP3 MTA1 ELP2 ARID3B
DNMT1 WDR77 NSD2 CHD3 MGMT CBX6 UTY PHF1 SETD7 KDM4B PHRF1 TRIM24 NSD3 IL4I1 MEAF6 ZMYND8 ATRX KAT5 TAF5L MSL3 KAT6A SETDB2 COP1 KMT2D SETD3
RSF1 KDM7A TRIM33 PRDM2 PHF23 CBX4 CARM1 JADE1 SMC3 CSTF1 EED SIRT5 PRMT1 SLBP CREBBP SMYD1 BUD23 TAF1L SMARCA2 PHF14 MBD2 SETD5 MORF4L1 SETSIP HDAC4
JMJD1C CHAF1B SMC4 DNMT3A GTF3C2 HDAC9 EPC2 SETDB1 PRDM1 BAZ1A SMARCA4 WDHD1 PHF10 PBRM1 ARID5B PHF8 MBD3 MTA2 FBXW9 ARID5A ASH1L DOT1L BRD4 HDAC5 SUV39H2
MBD1 TSPYL2 MTF2 RAD54L2 ING1 EZH1 KDM4E DPF3 ARID1B CHD1L SETD6 HAT1 HDAC1 SP140 KDM3A SIRT7 KAT2A KAT2B KDM1B ASF1A ARID1A SUV39H1 CHD2 CHD6 SMARCA1
SAP30L SIRT6 PRMT2 CBX7 SMC1B EHMT2 BRPF3 SIRT2 KAT7 CHD8 HDAC2 SIRT1 RBBP4 BRWD1 CHAF1A SP140L BAZ1B MBD3L1 HDAC11 SMARCAD1 PYGO1 FBXL19 ING5 TAF5 KMT2C
SMARCB1 PHF21A SMYD4 BRD3 KDM3B CHD1 KAT6B WDR5 DPF2 SIRT3 TAF1 TAF3 SMARCA5 KAT8 PHF3 CDYL SETD4 SET PRDM14 RBBP7 HDAC8 PHF13 SMYD5 CBX5 KDM5D
KDM2A ARID2 PYGO2 HR CORO2A ZMYND11 WDR82 KDM5A KDM6A SHPRH ARID4B PHF21B CBX1 ATAD2B ASF1B PRDM9 TRIM66 SETD2 TET2
